red chlorophyll catabolite reductase activity
Arabidopsis thaliana, Gene Ontology annotations

Catalysis of the reaction: primary fluorescent chlorophyll catabolite + 2 oxidized [2Fe-2S]-[ferredoxin] = red chlorophyll catabolite + 2 reduced [2Fe-2S]-[ferredoxin] + 3 H+. This reaction is the reduction of the C20/C1 double bond in the pyrrole system of red chlorophyll catabolite (RCC) to a colorless tetrapyrrole (pFCC) with a strong blue fluorescence.

Identifier: GO:0051743
Synonyms: RCC reductase activity
Parent terms: is a oxidoreductase activity, acting on the CH-CH group of donors, iron-sulfur protein as acceptor
Aspect: molecular function
Evidence codes: IBA biological aspect of ancestor; IDA direct assay; IEA electronic annotation; TAS traceable author statement

Genes annotated directly (1):
- ACD2 (accelerated cell death 2 (ACD2)): enables, IDA PMID:10743659; TAS PMID:11149948; IEA; IBA
